Organism: Mus musculus
Source: miEAA, miRTarBase mature

microRNAs (2):
- mmu-miR-190a-5p
- mmu-miR-503-5p

microRNA set: Inha
